Organism: Candidozyma auris
Source: Gene Ontology annotations
Aspect: biological process
Evidence codes: IEA electronic annotation

Genes annotated directly: acts upstream of or within, IEA (5):
B9J08_000602 B9J08_004948 B9J08_000437 B9J08_005071 B9J08_000023

GO term: cytoplasm to vacuole targeting by the NVT pathway
A pathway targeting soluble cytosolic proteins to the vacuole lumen. It uses a selective autophagy receptor protein Nbr1, which is an ortholog of mammalian NBR1, and is remotely related to S. cerevisiae Cvt pathway receptor protein Atg19. Similar to the Cvt pathway, the cargos transported by this pathway are hydrolases, which presumably contribute to the hydrolytic activities in the vacuole lumen. Different from the Cvt pathway, this pathway does not require the macroautophagy machinery, but instead relies on the ESCRT machinery for cargo sequestration. This pathway is observed in the fission yeast S. pombe.
Identifier: GO:0120113
Synonyms: protein localization by the Nbr1-mediated vacuolar targeting pathway
Parent terms: is a protein targeting to vacuole
